irritant dermatitis
Homo sapiens, Harmonizome dataset DISEASES Text-mining Gene-Disease Association Evidence Scores

Set type: disease
Association: gene-disease associations from automated text-mining of biomedical literature
Measurement: association by text-mining

Genes (93):
- FLG (filaggrin)
- LCE2B (late cornified envelope 2B)
- LCE5A (late cornified envelope 5A)
- LCE3A (late cornified envelope 3A)
- IVL (involucrin)
- KRT16 (keratin 16)
- LORICRIN (loricrin cornified envelope precursor protein)
- IL1A (interleukin 1 alpha)
- VNN3P (vanin 3, pseudogene)
- MS4A2 (membrane spanning 4-domains A2)
- FLG2 (filaggrin 2)
- HRNR (hornerin)
- NELL2 (neural EGFL like 2)
- CCL27 (C-C motif chemokine ligand 27)
- SPRR1B (small proline rich protein 1B)
- NRL (neural retina leucine zipper)
- IL16 (interleukin 16)
- FBXO2 (F-box protein 2)
- TGM5 (transglutaminase 5)
- SELE (selectin E)
- KRT1 (keratin 1)
- TGM3 (transglutaminase 3)
- PORCN (porcupine O-acyltransferase)
- IL1B (interleukin 1 beta)
- CD28 (CD28 molecule)
- NPS (neuropeptide S)
- ICAM1 (intercellular adhesion molecule 1)
- TGM1 (transglutaminase 1)
- CXCL10 (C-X-C motif chemokine ligand 10)
- CXCL9 (C-X-C motif chemokine ligand 9)
- TNF (tumor necrosis factor)
- F2RL1 (F2R like trypsin receptor 1)
- CUTA (cutA divalent cation tolerance homolog)
- MIXL1 (Mix paired-like homeobox)
- GSTM2 (glutathione S-transferase mu 2)
- KLK5 (kallikrein related peptidase 5)
- LSS (lanosterol synthase)
- GSTA3 (glutathione S-transferase alpha 3)
- GSTA2 (glutathione S-transferase alpha 2)
- GSTA4 (glutathione S-transferase alpha 4)
- TAC1 (tachykinin precursor 1)
- GSTA1 (glutathione S-transferase alpha 1)
- CCL17 (C-C motif chemokine ligand 17)
- TMSB4X (thymosin beta 4 X-linked)
- KRT17 (keratin 17)
- OR10A4 (olfactory receptor family 10 subfamily A member 4)
- KLHL27 (kelch like family member 27)
- PPARA (peroxisome proliferator activated receptor alpha)
- TARS1 (threonyl-tRNA synthetase 1)
- S100A9 (S100 calcium binding protein A9)
- MADCAM1 (mucosal vascular addressin cell adhesion molecule 1)
- DAND5 (DAN domain BMP antagonist family member 5)
- CXCL1 (C-X-C motif chemokine ligand 1)
- DEFB4A (defensin beta 4A)
- LDHC (lactate dehydrogenase C)
- CSF2 (colony stimulating factor 2)
- MKI67 (marker of proliferation Ki-67)
- CCL5 (C-C motif chemokine ligand 5)
- KLK7 (kallikrein related peptidase 7)
- CARS1 (cysteinyl-tRNA synthetase 1)
- ITGAL (integrin subunit alpha L)
- KLK6 (kallikrein related peptidase 6)
- CXCR3 (C-X-C motif chemokine receptor 3)
- AQP3 (aquaporin 3 (Gill blood group))
- C1R (complement C1r)
- GOT2 (glutamic-oxaloacetic transaminase 2)
- SOD2 (superoxide dismutase 2)
- IL22 (interleukin 22)
- IL31RA (interleukin 31 receptor A)
- CALCA (calcitonin related polypeptide alpha)
- SPTB (spectrin beta, erythrocytic)
- IL4 (interleukin 4)
- OTC (ornithine transcarbamylase)
- CD4 (CD4 molecule)
- PPARD (peroxisome proliferator activated receptor delta)
- CXCL11 (C-X-C motif chemokine ligand 11)
- CCL21 (C-C motif chemokine ligand 21)
- CCL3 (C-C motif chemokine ligand 3)
- PPARG (peroxisome proliferator activated receptor gamma)
- ITGB2 (integrin subunit beta 2)
- C1S (complement C1s)
- P2RX7 (purinergic receptor P2X 7)
- MMUT (methylmalonyl-CoA mutase)
- CCL2 (C-C motif chemokine ligand 2)
- TRIM21 (tripartite motif containing 21)
- BGN (biglycan)
- LDHA (lactate dehydrogenase A)
- C3 (complement C3)
- CP (ceruloplasmin)
- KNG1 (kininogen 1)
- ALPG (alkaline phosphatase, germ cell)
- ALPP (alkaline phosphatase, placental)
- ALPL (alkaline phosphatase, biomineralization associated)
